# PMC1480599__F7

Organism: Homo sapiens
Source: Harmonizome dataset PFOCR Pathway Figure Associations 2023
Set type: pathway

Host-Specific Response to HCV Infection in the Chimeric SCID-beige/Alb-uPA Mouse Model: Role of the Innate Antiviral Immune Response (Pathway Figure Optical Character Recognition, )

Genes (11):
- JAK2 (Janus kinase 2)
- IFNG (interferon gamma)
- IRF7 (interferon regulatory factor 7)
- IRF1 (interferon regulatory factor 1)
- IRF9 (interferon regulatory factor 9)
- STAT2 (signal transducer and activator of transcription 2)
- TYK2 (tyrosine kinase 2)
- JAK1 (Janus kinase 1)
- IFNGR2 (interferon gamma receptor 2)
- IRF3 (interferon regulatory factor 3)
- IFNGR1 (interferon gamma receptor 1)

Study: PMC1480599
Link: https://pfocr.wikipathways.org/figures/PMC1480599__F7.html
